# Unilateral Cryptorchidism

Organism: Homo sapiens
Source: DisGeNET, curated associations
Class: Congenital Abnormality

Associated genes (8):
- INSL3 (insulin like 3): score 0.42; CTD; 2 papers
- ATRX (ATRX chromatin remodeler): score 0.30; CTD; 1 papers
- BCL2L1 (BCL2 like 1): score 0.30; CTD; 1 papers
- CASP3 (caspase 3): score 0.30; CTD; 1 papers
- CBL (Cbl proto-oncogene): score 0.30; CTD; 1 papers
- CHRM3 (cholinergic receptor muscarinic 3): score 0.30; CTD; 1 papers
- GPX4 (glutathione peroxidase 4): score 0.30; CTD; 1 papers
- HSD3B2 (hydroxy-delta-5-steroid dehydrogenase, 3 beta- and steroid delta-isomerase 2): score 0.30; CTD; 1 papers

UMLS: C0431664
